Organism: Xenopus laevis
Source: Gene Ontology annotations
Aspect: biological process
Evidence codes: IEA electronic annotation

Genes annotated directly (2):
- psmd9.L (proteasome 26S subunit, non-ATPase 9 L homeolog): acts upstream of or within, IEA
- psmd9.S (proteasome 26S subunit, non-ATPase 9 S homeolog): acts upstream of or within, IEA

GO term: proteasome regulatory particle assembly
The aggregation, arrangement and bonding together of a mature, active proteasome regulatory particle complex.
Identifier: GO:0070682
Synonyms: proteasome regulatory complex assembly
Parent terms: is a proteasome assembly
